Organism: Homo sapiens
Source: Harmonizome dataset DISEASES Text-mining Gene-Disease Association Evidence Scores
Set type: disease
Association: gene-disease associations from automated text-mining of biomedical literature
Measurement: association by text-mining

Genes (410):
MBP, MOG, CD4, PLP1, FOXP3, POLR1D, IL17A, ITGA4, TGFB1, TBX21, TNF, ITGAM, CD86, EDA, CCL2, IL10, CXCL10, CCR6, ICAM1, IL23A, CCR2, CD1D, AQP4, CTLA4, VCAM1,
CXCR3, IL4, CCL3, IFNB1, TRAC, CD40, CNST, HLA-B, NELFCD, BEAN1, HDGFL2, CD80, TSPO, STAT3, PLVAP, CCR5, STAT1, CCL5, BDNF, CDR2, TNFRSF1A, IL27, ELAVL4, CD276, STAT4,
CSF2, RTN4, NGF, IL2, AIF1, IL1B, CNP, GFAP, FASLG, NOS2, CCR1, STAT6, HLA-E, MBTPS1, MAG, IL22, AMPH, S1PR1, MMP9, ELAVL2, CD44, S1PR3, CD40LG, RBP3, CRYAB,
STK17B, HSPE1, CD200, CXCL9, CCL20, ELAVL3, CCR7, CNR1, NINJ1, C5, NFASC, RANGRF, CXCL2, GAD2, ALB, OLIG1, GJB6, ENTPD7, ATP2B2, CD5, MADCAM1, SELPLG, CNTF, MYD88, DEF6,
SHPK, CD69, SRPRA, CCL13, IDO1, CAST, CXCL1, PRF1, CLDN5, CXCL11, TLR4, CCL1, GATA3, SOCS1, OGFR, CCL4, TNFSF13B, SOCS3, RTN4R, CLDN11, SAG, CXCR2, CX3CR1, OLIG2, LTA,
CSN1S2AP, IL12RB1, AHR, IMMT, SEMA4A, IFNG, PMP2, SELL, RORC, KCNN4, S1PR4, CCR3, CD200R1, IL6, HSPD1, GZMB, BTLA, CCL7, PPARG, TYK2, DPYSL5, OCLN, SLC60A1, IRF1, SELP,
CCL22, VDR, NFAT5, NDUFB11, TNFSF4, CCL19, MYOM3, STIM2, SYN1, HMOX1, CASP3, MMP12, PTPRC, HVCN1, SLC1A2, TLR2, ERF, LY75, CARD17P, TNFRSF12A, ARID5A, PPARA, HMGCR, CXCL12, PARP1,
CX3CL1, RAG1, BATF, SPP1, PRNT, IRF4, CD83, TIMP1, SH2D3C, TNFSF10, ESR1, ITGB2, RAG2, LINGO1, PTPRZ1, H2AC20, H2AC18, H2AC19, MMP2, CD274, CDSN, CXCR6, HLA-DRB1, CXCL13, VIP,
CLN5, CD47, OPALIN, S1PR5, GALC, IL22RA2, TGFB2, CIITA, PLA2G4A, CD19, P2RX7, NRP1, RNASEH2A, TSC22D3, IFNA1, TNFRSF18, PDE7A, THY1, IL17RC, HRH2, HRH1, FCRLB, ITGAE, C3AR1, AFF2,
LGALS1, LCP2, SHCBP1, LEP, ALS2, NES, SWAP70, ITGAL, HRH4, NFKBIA, CLEC4E, ESR2, KCNK9, AQR, PVR, DOK2, GADD45B, NBPF8, NCF1C, BDKRB1, PADI2, IL2RA, CCR8, TLR9, CXCL16,
DECR1, SRP72, FN1, IL1A, CD24, PDE4A, PLA2G4D, IGF1, TRPV1, NPS, PDCD1LG2, RFTN1, HRH3, NCF1, IFNAR1, ARG1, IL7R, CD48, DRG2, SLC1A3, STAT2, NTF3, NDUFAB1, SMAD3, TYROBP,
C5AR1, TJP1, JAK1, RBFOX3, CSF1R, PLXNB1, KCNA1, BAX, GRM4, METRN, CTSS, CAT, S1PR2, KLK6, CDR2L, SIRT1, APOA1, MKNK1, SIRPA, SRC, AKT1, HSPH1, STX1B, POU4F1, CXCR5,
BEND5, IL25, IL1R1, DNTT, ICOS, ALG11, PNMA2, NOTCH1, SPTBN4, CLDN3, HSPA4, KLRA1P, TTK, IL17RA, PGAP2, CCL21, TCHH, ANPEP, GPER1, ARRB1, COX6B1, DAP, RFC2, CD70, VAV1,
GPR135, KLRG1, NCAM1, TLR3, CLEC4D, NR4A2, TNFRSF1B, POMC, CFI, HLA-C, ARC, DUSP14, TNFRSF13C, HCN3, ELAVL1, FGF1, C6, JAK2, MIF, RRN3, TRPM4, PLXNA4, MMP15, RGMA, HDC,
RTN4RL2, KDM6B, PLD1, MGAT5, CCL4L2, LCK, NEFH, PTGER4, PARP2, IKBKG, CCL4L1, HCRT, ENTREP3, DPEP1, IL15, GRM1, TAB1, GPR84, SDHAF3, REL, TLR7, EIF2AK4, LTB4R, TGFB3, MAP4K3,
NKRF, PELI1, IL27RA, KCNN1, CD79A, IFNAR2, MAP3K3, DLL4, IKZF4, MAP1LC3A, ANXA1, CISH, DHODH, PLG, EIF2S1, CORO1A, SOD2, ELP2, CYTH1, AQP1, ADSS2, OPN3, PCNT, UNC13D, S100B,
IL1RN, FLT1, SLC7A11, CDR1, LGI1, CNTN2, SOX10, POLG, HLA-DQB1, CCL11

Gene set: encephalomyelitis
A general term indicating inflammation of the BRAIN and SPINAL CORD, often used to indicate an infectious process, but also applicable to a variety of autoimmune and toxic-metabolic conditions. There is significant overlap regarding the usage of this term and ENCEPHALITIS in the literature. (Experimental Factor Ontology, EFO_0001423)
